Organism: Homo sapiens
Source: miEAA, NPInter mature

microRNAs (22):
hsa-miR-1246 hsa-miR-1911-3p hsa-miR-1915-3p hsa-miR-25-3p hsa-miR-3189-3p hsa-miR-32-3p hsa-miR-339-5p hsa-miR-363-3p hsa-miR-367-3p hsa-miR-4325 hsa-miR-485-3p hsa-miR-490-3p hsa-miR-501-3p hsa-miR-502-3p hsa-miR-544a hsa-miR-577 hsa-miR-661 hsa-miR-876-3p hsa-miR-877-3p hsa-miR-92a-1-5p hsa-miR-92b-3p hsa-miR-941

microRNA set: ACAA1
